abi1
Homo sapiens, Harmonizome dataset GeneRIF Biological Term Annotations

abl-interactor 1. This gene encodes a member of the Abelson-interactor family of adaptor proteins. These proteins facilitate signal transduction as components of several multiprotein complexes, and regulate actin polymerization and cytoskeletal remodeling through interactions with Abelson tyrosine kinases. The encoded protein plays a role in macropinocytosis as a component of the WAVE2 complex, and also forms a complex with EPS8 and SOS1 that mediates signal transduction from Ras to Rac. This gene may play a role in the progression of several malignancies including melanoma, colon cancer and breast cancer, and a t(10;11) chromosomal translocation involving this gene and the MLL gene has been associated with acute myeloid leukemia. Alternatively spliced transcript variants encoding multiple isoforms have been observed for this gene, and a pseudogene of this gene is located on the long arm of chromosome 14. [provided by RefSeq, Sep 2011] (NCBI Entrez Gene Database, 10006)

Set type: biological term
Association: gene-biological term associations from literature-supported statements describing functions of genes
Measurement: association by literature curation

Genes (18):
ABI1, ABI2, ABI3, ABL1, ACTR2, ACTR3, AKT1, BCAR1, BCR, CDK1, ENAH, KMT2A, MMP14, PIK3AP1, PIK3R2, VASP, WASF1, WASF2
